Organism: Gallus gallus
Source: Gene Ontology annotations
Aspect: molecular function
Evidence codes: IEA electronic annotation

Genes annotated directly (3):
- PPP3CB: enables, IEA
- PPM1F: enables, IEA
- PPP3CA: enables, IEA

GO term: calmodulin-dependent protein phosphatase activity
Catalysis of the reaction: protein serine/threonine phosphate + H2O = protein serine/threonine + phosphate, dependent on the presence of calcium-bound calmodulin.
Identifier: GO:0033192
Synonyms: calcium- and calmodulin-dependent protein phosphatase activity; calcium/calmodulin-dependent protein phosphatase activity
Parent terms: is a calcium-dependent protein serine/threonine phosphatase activity
